Organism: Mus musculus
Source: miEAA, miRPathDB GO Biological process mature

microRNAs (2):
- mmu-miR-1948-3p
- mmu-miR-568

microRNA set: positive regulation of glial cell differentiation
